PMC10363146-41598 2023 38681 MOESM1 ESM.pdf-477-CDC7 CDC7
Homo sapiens, Enrichr library Rummagene kinases

Study: PMC10363146
Set type: gene sets mined from supplementary tables of open-access papers
Resource: https://rummagene.com/

Genes (25):
ZNF281, GLIPR1, MEX3B, CMTM3, AVPR1B, ARHGAP45, CLDN7, CDC42EP3, ADGRL3, SLC39A14, GDF7, IL1RN, ADAM15, NXN, TREML2, ACSL6, SOWAHC, GP1BA, KLC3, QTRT2, SOX5, SCPEP1, EXPH5, BTBD8, NUDT16
